BHLHA15 (basic helix-loop-helix family member a15)
Homo sapiens, ChEA3 tissue library, all tissues

Content: genes co-expressed with the factor in samples of this tissue

Co-expressed genes (300):
GGTLC2, IGLV2-14, TXNDC5, GGT1, KRT8P35, RP11-356C4.6, GGTLC3, GGTLC1, SLC25A10, KLK1, CEL, REPIN1, RBPJL, SYCN, RP11-331F4.4, KRT8P48, KRT8P20, CLUH, TXNDC11, AQP12B, IL22RA1, VARS1, IGLV2-28, USP17L9P, SYVN1,
PYCR1, MOGS, CLPS, REG1CP, HYOU1, CHRDL2, AMY2A, MZB1, IGLL5, ERGIC1, CTRL, SYNGR2, SND1, SEC61A1, CSN1S1, LALBA, PDIA4, CSN3, BTN1A1, CSN2, ITGB7, CLPTM1L, PRSS3P2, TNFRSF17, XDH,
PRPF19, EIF4G1, NUP210, CSN1S2AP, REXO1L12P, SLC26A1, LIMD1, GCN1, PLA2G1B, SCNN1B, DUS1L, EIF3B, ARHGDIA, LONP1, CELA3B, IRAK1, ATAD3A, ZNF740, ANAPC2, U2AF2, P4HB, PCNX3, CANT1, FASN, SCN10A,
SMARCD2, REG3G, CELA2A, DERL3, IGLC1, LRRC59, CELA3A, EEF2, UPF1, IGLC3, GP2, IGKV3D-15, HNRNPL, AC005822.1, LRP5, ST14, RRBP1, MYBBP1A, GANAB, SLC39A7, ABHD2, SLC38A5, IGKV3D-20, IGKV1-16, MKNK2,
RAVER1, KIAA2013, JCHAIN, NACC1, TTLL12, TNFRSF13B, PCYT2, WNT10A, PRRC2A, XAB2, PTBP1, RECQL4, KHSRP, NOP9, SLC1A5, NOC2L, SEC16A, INTS1, NHSL3, SHMT2, PRSS3, SLC38A10, GPRC5D, DUSP9, BAG6,
LRRC26, AP3D1, SORD, ESRRA, PSMD3, ART1, ADAM15, DHX37, SREBF2, LSR, KLK4, HDLBP, IGLC2, SDF4, KLF14, XXBAC-BPG246D15.9, PPP6R1, ELF5, TMPRSS2, SREBF1, RNF40, SLC4A2, VPS51, PABPC4, SAPCD2,
CSNK1D, RUSF1, CPTP, PTPA, TAOK2, PES1, ST6GAL1, CTRB1, FSCN2, SACK1H, SMG5, SEMA4A, MAZ, LMNB2, GNB2, THOP1, H3P4, NELFB, SBF1, H2BC26, PHRF1, ELMO3, TRAP1, CAMSAP3, TRAF7,
CCDC85C, MTA2, SCAF1, PTGES2, TRIM28, SLC39A14, ARHGEF16, PIM2, CELA2B, AARS1, ERF, CORO1B, COPG1, PRSS2, FAM120A, SCRIB, INCENP, IPO4, CARM1, PNLIPRP2, TRAF4, RAB1B, TRIM43CP, ZNF598, HDGF,
ATXN2L, EHF, HCFC1, APH1A, DNM2, PIEZO1, BLTP2, SCYL1, FOLH1, SLC34A3, POM121, ZDHHC5, RAB35, POLRMT, TMEM214, GRINA, PNLIPRP1, SLC7A1, AHCY, DDX54, H2AX, GMDS, IGHV3-74, CAPN15, FGFRL1,
SURF4, ZNF646, C8orf82, PACSIN2, H2BC12, NOMO2, IGLV3-9, IGHV4-61, E4F1, CUZD1, IGKV3-15, TRIM25, RNF187, CALR, MARK2, GSR, DAZAP1, RNF224, GABRR2, JMJD8, AKT1, RCC1, HNRNPUL2-BSCL2, GRK6, RTEL1-TNFRSF6B,
RAD23B, IGLV2-23, NCLN, KRT8P29, VWA1, TMEM259, RP13-254B10.1, TMEM129, FZR1, CH17-60O17.5, SETD1A, PPIB, SRPRA, SEPTIN9, AJM1, ALYREF, IGKV1-12, CHERP, H3C15, H3C14, HIRA, IGKC, ATP13A1, E2F1, SH3GLB2,
OR6L2P, TKFC, MST1, CNDP2, CSK, ZNF787, ISOC2, HOXB13, IGLV1-47, NOMO1, CYC1, SF3A2, KAZALD1, PKP3, IGHA1, TCF3, ZBTB12, IGHM, CHPF, ZNF865, AGFG2, LRRC45, PRKCSH, RP11-510I6.2, RPN1
